Organism: Homo sapiens
Source: Rat Genome Database disease ontology annotations
Evidence codes: IAGP association of genotype and phenotype

Genes annotated directly (1):
- NHP2 (NHP2 ribonucleoprotein): IAGP from ClinVar; IAGP from OMIM; IAGP from ClinVar PMID:25741868; 1 more

Disease: autosomal recessive dyskeratosis congenita 2
A dyskeratosis congenita that has material basis in an autosomal recessive mutation of the NOLA2 gene on chromosome 5q35.3.
Identifier: DOID:0070017
Synonyms: DKCB2; NHP2-RELATED CONDITION
Parent terms: is a Autosomal Recessive Dyskeratosis Congenita
